Organism: Caenorhabditis elegans
Source: Alliance of Genome Resources disease annotations
Evidence codes: IEA electronic annotation

Associated genes (1):
- bgal-1 (Beta-galactosidase): implicated via orthology, IEA based on GLB1 (Hsa)

Disease: GM1 gangliosidosis type 2
A GM1 gangliosidosis that is characterized by slowly progressive generalized neurodegeneration and mild skeletal changes, with onset between 7 months and 3 years of age.
Identifier: DOID:0080501
Synonyms: generalized GM1 gangliosidosis, juvenile type; generalized GM1 gangliosidosis, late-infantile type; generalized GM1 gangliosidosis, type 2; generalized GM1 gangliosidosis, type II; GM1G2; GM1-gangliosidosis, type II
Parent terms: is a GM1 gangliosidosis
